Organism: Homo sapiens
Source: Alliance of Genome Resources disease annotations
Further genes annotated only to more specific terms: 1425
Evidence codes: IAGP association of genotype and phenotype; IEA electronic annotation

Associated genes (3):
- BHLHA9 (basic helix-loop-helix family member a9): implicated, IAGP
- BMP4 (bone morphogenetic protein 4): implicated via orthology, IEA based on Bmp4 (Mmu)
- FGFR1 (fibroblast growth factor receptor 1): implicated, IAGP PMID:25394172

Disease: physical disorder
A disease that has material basis in a genetic abnormality, error with embryonic development, infection or compromised intrauterine environment.
Identifier: DOID:0080015
Synonyms: congenital disorder
Parent terms: is a disease
Child terms with annotated genes: congenital hypothyroidism (42); congenital stationary night blindness (16); visceral heterotaxy (45); congenital adrenal insufficiency (1); congenital muscular dystrophy (32); orofacial cleft (65); congenital generalized lipodystrophy (6); severe congenital neutropenia (16); primary congenital glaucoma (7); congenital bile acid synthesis defect (6); congenital intrinsic factor deficiency (1); congenital adrenal hyperplasia (12); spondyloepiphyseal dysplasia with congenital joint dislocations (1); renal-hepatic-pancreatic dysplasia (2); omphalocele (1); agnathia-otocephaly complex (3); congenital stromal corneal dystrophy (1); lethal congenital contracture syndrome (14); congenital chylothorax (2); congenital hereditary endothelial dystrophy of cornea (1); autosomal recessive congenital ichthyosis (26); congenital central hypoventilation syndrome (5); T-cell immunodeficiency, congenital alopecia, and nail dystrophy (1); congenital diarrhea (18); immune dysregulation, neurodevelopmental defects, and colitis (1); neural tube defect (49); Compton-North congenital myopathy (1); congenital myopathy 4A (1); congenital fibrosis of the extraocular muscles (14); bladder exstrophy-epispadias-cloacal exstrophy complex (1); cleft palate-lateral synechia syndrome (1); multiple congenital anomalies-hypotonia-seizures syndrome (4); nonsyndromic congenital nail disorder (4); caudal regression syndrome (2); autosomal dominant congenital deafness with onychodystrophy (1); arthrogryposis multiplex congenita (59); lethal congenital glycogen storage disease of heart (3); congenital amegakaryocytic thrombocytopenia (2); developmental and epileptic encephalopathy 117 (1); congenital hypotrichosis with juvenile macular dystrophy (1); congenital mirror movement disorder (4); palmoplantar keratoderma and congenital alopecia 1 (1); congenital leptin deficiency (1); epidermolysis bullosa with congenital localized absence of skin and deformity of nails (1); large congenital melanocytic nevus (2); congenital contractural arachnodactyly (1); congenital sucrase-isomaltase deficiency (1); congenital lactase deficiency (1); cryptophthalmia (5); congenital bilateral absence of vas deferens (2); MLS syndrome (3); severe congenital encephalopathy due to MECP2 mutation (1); congenital megabladder (1); blepharophimosis (6); Klippel-Feil syndrome (4); imperforate anus (18); hypospadias (23); gastroschisis (5); polydactyly (38); congenital toxoplasmosis (1)
